# Abnormal Thalamus Morphology MP:0000832

Organism: Mus musculus
Source: Enrichr library MGI Mammalian Phenotype Level 4 2024
Set type: genes associated with a phenotype
Resource: http://www.informatics.jax.org/

Genes (27):
Agtr1a Mycbp2 Gli3 Htt Ireb2 Fkbp8 Agtr2 Sox2 Dyrk1a Atrn Grn Apaf1 Sod2 Cep55 Vac14 Cacng2 Cd40lg Prnp Mt3 Agtpbp1 Fezf2 Slc20a2 Adcy1 Tal2 Arx
Neurog2 Mapk8ip3
